# regulation of exit from mitosis

Organism: Gallus gallus
Source: Gene Ontology annotations
Aspect: biological process
Evidence codes: IBA biological aspect of ancestor; IEA electronic annotation

Any process involved in the progression from anaphase/telophase to G1 that is associated with a conversion from high to low mitotic CDK activity.

Genes annotated directly (4):
- CDC14A (cell division cycle 14A): involved in, IBA
- CDC14B (cell division cycle 14B): involved in, IBA
- MAD2L1BP (MAD2L1 binding protein): involved in, IEA
- NPM2 (nucleophosmin/nucleoplasmin 2): involved in, IEA

Further genes annotated to more specific terms (1):
RGCC

Identifier: GO:0007096
Parent terms: is a regulation of mitotic cell cycle phase transition
Regulates: regulates exit from mitosis
Child terms with annotated genes: negative regulation of exit from mitosis (1)
